AP3S2 (Homo sapiens): relations recorded in curated interaction databases

AP3S2 interacts with AGAP1 (HPRD) [PMID 12967569]; AP3B1 (BioGRID/HPRD) [PMID 9182526]; AP3D1 (BIND/BioGRID/HPRD) [PMID 9182526, 12967569, 15469849]; AP3M1 (IntAct/BioGRID) [PMID 9182526, 28514442, 33961781]; AP3M2 (IntAct/BioGRID) [PMID 28514442, 33961781]; AP3S1 (HPRD) [PMID 9118953]; ARF1 (BioGRID) [PMID 11926829]; ARF4 (BioGRID) [PMID 35844135]; ARF6 (BioGRID) [PMID 11926829, 35844135]; ATG9A (BioGRID) [PMID 34369648]; BLOC1S5 (HPRD) [PMID 12019270]; BLOC1S6 (HPRD) [PMID 12019270]; DTNBP1 (BioGRID) [PMID 26186194]; E2F4 (IntAct/BioGRID) [PMID 21988832]; EPB41L3 (BioGRID) [PMID 33961781]; HECTD1 (BioGRID) [PMID 29511261]; HERC2 (BioGRID) [PMID 29511261]; HUWE1 (BioGRID) [PMID 25147182]; LAMTOR1 (BioGRID) [PMID 34079125]; RNF13 (IntAct/BioGRID) [PMID 26186194, 28514442, 33961781]; S100A6 (BioGRID) [PMID 33961781]; SCARB2 (BioGRID) [PMID 15469849]; SIDT2 (BioGRID) [PMID 33961781]; STAU1 (BioGRID) [PMID 36232890]; TCIRG1 (BioGRID) [PMID 33961781].
AP3S2 interacts with TMEM63A (IntAct/BioGRID) [PMID 28514442, 33961781]; TRIM25 (BioGRID) [PMID 29117863]; UBR5 (BioGRID) [PMID 31365120]; XPO1 (BioGRID) [PMID 26673895].
AP3S2 is in a complex with AP3B1 (IntAct/CORUM) [PMID 9151686, 10611976, 14681455, 16837549, 19497727, 23247405]; AP3B2 (IntAct/CORUM) [PMID 9151686, 10611976, 14681455, 15537701, 16837549, 19497727 and 1 more]; AP3D1 (IntAct/CORUM) [PMID 9151686, 10611976, 14681455, 15469849, 15537701, 16837549 and 2 more]; AP3M1 (IntAct/CORUM) [PMID 9151686, 10611976, 14681455, 16837549, 19497727, 23247405]; AP3M2 (IntAct/CORUM) [PMID 9151686, 10611976, 14681455, 15537701, 16837549, 19497727 and 1 more]; AP3S1 (CORUM) [PMID 9151686, 16837549]; BLOC1S1 (CORUM) [PMID 16837549]; BLOC1S2 (CORUM) [PMID 16837549]; BLOC1S3 (CORUM) [PMID 16837549]; BLOC1S4 (CORUM) [PMID 16837549]; BLOC1S5 (CORUM) [PMID 16837549]; BLOC1S6 (CORUM) [PMID 16837549]; DTNBP1 (CORUM) [PMID 16837549]; SNAPIN (CORUM) [PMID 16837549].